# translation reinitiation

Organism: Mus musculus
Source: Gene Ontology annotations
Aspect: biological process
Evidence codes: IBA biological aspect of ancestor; IEA electronic annotation; ISO sequence orthology; ISS sequence or structural similarity

A gene-specific translational control mechanism where the small ribosomal subunit remains attached to the mRNA following termination of translation, then resumes scanning on the same mRNA molecule and initiates again at a downstream start site. Reinitiation depends on de novo recruitment of the ternary complex that is required to recognize the next AUG codon.

Genes annotated directly (4):
- Denr (density-regulated protein): involved in, IBA; IEA; ISO
- Eif3a (eukaryotic translation initiation factor 3, subunit A): involved in, IBA
- Mcts1 (malignant T cell amplified sequence 1): involved in, ISS; IBA; IEA; ISO
- Mcts2 (malignant T cell amplified sequence 2): involved in, IBA; IEA

Identifier: GO:0002188
Parent terms: is a cytoplasmic translational initiation
